fatty acid oxidation
Saccharomyces cerevisiae S288C, Gene Ontology annotations

The removal of one or more electrons from a fatty acid, with or without the concomitant removal of a proton or protons, by reaction with an electron-accepting substance, by addition of oxygen or by removal of hydrogen.

Identifier: GO:0019395
Parent terms: is a fatty acid metabolic process; is a lipid oxidation
Child terms with annotated genes: fatty acid alpha-oxidation (4); fatty acid beta-oxidation (14)
Aspect: biological process
Evidence codes: IMP mutant phenotype; RCA reviewed computational analysis

Genes annotated directly (1):
- TES1 (palmitoyl-CoA hydrolase): involved in, IMP PMID:10092594

Genes annotated directly: involved in, RCA (10):
- ECI1 (dodecenoyl-CoA isomerase)
- FOX2 (bifunctional hydroxyacyl-CoA dehydrogenase/enoyl-CoA hydratase FOX2)
- FAA3 (long-chain fatty acid-CoA ligase FAA3)
- FAA4 (long-chain fatty acid-CoA ligase FAA4)
- POX1 (acyl-CoA oxidase)
- POT1 (acetyl-CoA C-acyltransferase)
- FAT1 (long-chain fatty acid transporter FAT1)
- FAA2 (medium-chain fatty acid-CoA ligase FAA2)
- FAA1 (long-chain fatty acid-CoA ligase FAA1)
- DCI1 (putative dodecenoyl-CoA isomerase DCI1)

Further genes annotated to more specific terms (11):
- AIM45 (Aim45p)
- ANT1 (Ant1p)
- BIO1
- CIR1 (Cir1p)
- IDP3 (isocitrate dehydrogenase (NADP(+)) IDP3)
- MDH3 (malate dehydrogenase MDH3)
- MPO1 (2-hydroxy-palmitic acid dioxygenase MPO1)
- PXA1 (ATP-binding cassette long-chain fatty acid transporter PXA1)
- PXA2 (ATP-binding cassette long-chain fatty acid transporter PXA2)
- PXP1 (putative indolepyruvate decarboxylase family protein)
- YJR154W (uncharacterized protein)
